Acute Kidney Injury
Homo sapiens, Harmonizome dataset DisGeNET Gene-Disease Associations

Sudden loss of renal function, as manifested by decreased urine production, and a rise in serum creatinine or blood urea nitrogen concentration (azotemia). (Human Phenotype Ontology, HP_0001919)

Link: https://www.disgenet.org/browser/0/1/0/C2609414
Set type: disease
Association: gene-disease associations curated from genetic association studies
Measurement: genetic association by data aggregation from genome-wide association and other genetic association studies

Genes (168):
A2M, ACE, ADRB2, AFM, AHSG, ALAD, ALB, ALOX5, AMBP, AMN, ANXA1, AR, ARG1, ARG2, ATP5F1B, AVP, AVPR1A, B2M, BAD, BAX, BCL2, BCL2L1, BDKRB2, C3, CACNA1S,
CAPN1, CASP1, CCND1, CCR5, CD44, CD46, CDKN1B, CFB, CFH, CFHR1, CFHR3, CFI, CLU, CORIN, CP, CRP, CST3, CYP27B1, CYP2C19, CYP2C9, CYP2D6, CYP2E1, DDIT3, DGKE, ECE1,
EDN1, EGF, EGFR, EGLN1, EGLN3, EPAS1, EPHX2, EPO, FGA, FIS1, FLT1, FN1, FSTL1, G6PD, GAS6, GATM, GC, GFER, GOT2, GPNMB, GSK3B, GSR, GSTA1, GSTM2, GSTP1,
HAVCR1, HBEGF, HBG2, HDAC3, HDAC5, HES1, HEXB, HIF1A, HMOX1, HNF1B, HNF4A, HP, HPRT1, HPX, HSPA1A, HSPA8, ICAM1, IFNA2, IGF1, IGF1R, IGFBP1, IL10, IL1B, IL20, IL6,
INS, KLK1, KNG1, LCN2, LGALS3, LPIN1, LRP2, MB, MET, MFN1, MPO, MTHFR, MTOR, NDUFB8, NES, NFE2L2, NFKB1, NOS1, NOS2, NOS3, NPPA, NPPB, NQO1, OCLN, ORM1,
PKD2, PLG, POMC, PPARG, PROCR, PTAFR, PTGER4, PTGS2, RAPGEF3, RB1, RYR1, SAA1, SCGB1A1, SERPINA1, SIRT1, SLC11A1, SLC22A1, SLC22A12, SLC22A2, SLC22A24, SLC26A1, SOD1, SPP1, STOX1, TCN2,
TF, TFF3, TGFA, TGFB1, THBD, TLR2, TLR4, TNF, TNFRSF12A, TP53, TRIM25, TTR, UGT1A1, UGT1A9, UTS2R, VEGFA, WNT4, XDH
